HOXB2 (homeobox B2)
Homo sapiens, ChEA3 tissue library, endocrine glands

Content: genes co-expressed with the factor in samples of this tissue

Co-expressed genes (300):
TMEM61, TRPV2, WI2-1896O14.1, RP11-307N16.6, GPR162, KCNJ13, SREBF2, ZBTB45P1, RP11-1223D19.5, HCAR3, SYNPO, STXBP5, ZBTB45P2, HCAR2, AC068279.3, SLC1A4, NDRG2, CADM4, NT5C1B, FIGNL2, CISD1, THSD7A, TMC3, RP11-456N14.6, MAPK8IP1,
CYFIP2, MBOAT7, CHGA, SCD, SMAD1, MAN2A2, OPLAH, KIF13B, CALM1, APBA1, WDTC1, MAGEB17, BTG1, LYNX1, KRT18P34, SYNJ2BP, PRLR, VMO1, PRDM4, FILIP1L, TRIOBP, CCDC184, GAD1, VDR, FBXO2,
EFS, CACNA1B, TPBGL, LGI2, SCAMP5, CTC-281F24.5, FOXL2, GABARAPL1, DAXX, SLC7A4, KCNH2, SIGLEC5, PAX9, RASGEF1A, SDHC, ANKRD52, ETNPPL, FLOT1, PGM1, POPDC2, TNFSF10, RALB, NOMO2, IPMK, SLC4A2,
DGKK, ESRRG, RAB11FIP5, FNDC4, ARHGEF37, MT-ND2, NCKIPSD, KRTAP5-2, AC108938.5, XXBAC-BPG181B23.6, TRPV6, AGT, RAB6C, ARHGEF3, NR2F2, DIRAS1, ALDH3B2, RAP1GAP2, PVALB, PCBP1, POLDIP2, ST8SIA5, FAM90A2P, UNC119B, ATP10D,
EFNB3, CNNM3, COBL, HOXB3, RIMS3, PINK1, LRRC4, CH17-140K24.5, LRRC61, MYO5A, AP1B1, YAP1P1, TAB3, ZNF174, NAA60, MAFB, PAX1, PRKCG, PPP1R9B, EPN3, ESPN, YPEL5, ZFP41, NEXMIF, IL4R,
SYT4, RAB17, GATA3, ETS2, SV2A, VXN, PTPN23, BMS1, CLTB, MSX2, AKTIP, TBC1D14, PEX5, BSPRY, SYCP2L, KLF17P2, EPB41L3, AC145212.1, FBP2, ACTN4, COQ9, HSPB8, DCLK3, RGP1, HCG4P3,
RIIAD1, CACNA1H, RASAL1, ATP1B1, FBLN1, GREM2, REP15, PTCHD3P1, TCN1, HMGCLL1, TMEM128, AL034550.1, MCC, ZFP92, SPTB, TNIP1, PARP1, EMILIN2, GBP2, PAIP2, RCAN1, TEX26, EZR, RTN1, CLVS2,
B4GALNT3, AC213203.1, SLC4A3, ARL6, ITGB6, RP11-1223D19.1, RTN4, STARD4, PTHLH, RP11-727A23.8, PACS1, RNF213, GPN1, YPEL2, CCDC74B, SEPTIN5, FAM27B, SYK, MEGF8, MAPK4, MIPEP, DNMBP, C10orf71, LMCD1, ZBED10P,
TRGV5, DPYS, RP11-434D2.9, CYB5A, FAM171A1, ANO5, SLC24A3, PHB1, GCM2, LAPTM4B, RIPOR1, B4GALNT4, ARHGEF25, PDE4DIP, IFNAR2, CD59, NRSN2, AC026369.1, ATP13A2, MAP9, DCTN1, SLC31A2, MAPRE3, SIX1, EEIG1,
CXCL16, NPY6RP, PLA2G3, RAB6D, SCG3, KLHDC7B, RAI2, PNPLA6, OR56B4, CCK, NBPF1, PTN, GADD45A, RAB15, PDGFB, RBBP7, RLN1, GPAT4, ARF3, MARCHF10, FOXN3, RAB19, AQP3, DENND1C, SELENOI,
RNASE2, CCDC74A, NUCB1, CLEC2L, BP-2171C21.4, NHSL3, NEURL4, ZNF664, C6orf47, S100A11, KIAA0040, SH3BP5, REXO2, MED11, SH3BP1, AMIGO1, RP11-113D6.10, DSC2, CHRNA4, CHDH, PTMS, PTGES, INPP1, HTR1F, SERINC2,
SMKR1, MT-ATP8, SLC37A4, PXN, SEPTIN3, CDYL2, RAPGEF5, MS4A8, AC027682.1, LRRC9, PCDHAC2, DMRT2, AC006994.3, MMP9, CLSTN3, EEF2KMT, AC093724.2, CFAP99, BCL2L2, MAP7, FAM25G, SOCS2, HMGXB3, PPP2R5B, GFER
